Organism: Drosophila melanogaster
Source: FlyBase phenotype annotations (phenotypic class, or the anatomical structure affected)

Genes whose perturbation gives this phenotype (4):
- insc (inscuteable): insc<P8> PMID:7615665
- ap (apterous): ap<P44> PMID:1524829; ap<hs.PB> PMID:1524829
- drl (derailed): drl<R343> PMID:8787750; drl<R300> PMID:8787750
- Dr (Drop): Dr<Δ68> PMID:9486795

Phenotype: muscle cell of abdominal 7 lateral transverse muscle 1
Any muscle cell (FBbt:00005074) that is part of some abdominal 7 lateral transverse muscle 1 (FBbt:00058747).
Identifier: FBbt:00000946
Synonyms: A7 LT1 cell
Parent terms: is a muscle cell of A1-7 lateral transverse muscle 1; is a abdominal 7 lateral transverse muscle cell; part of abdominal 7 lateral transverse muscle 1
